PIK3CA
Homo sapiens, Harmonizome dataset NURSA Protein-Protein Interactions

phosphatidylinositol-4,5-bisphosphate 3-kinase, catalytic subunit alpha. Phosphatidylinositol 3-kinase is composed of an 85 kDa regulatory subunit and a 110 kDa catalytic subunit. The protein encoded by this gene represents the catalytic subunit, which uses ATP to phosphorylate PtdIns, PtdIns4P and PtdIns(4,5)P2. This gene has been found to be oncogenic and has been implicated in cervical cancers. [provided by RefSeq, Jul 2008] (NCBI Entrez Gene Database, 5290)

Link: http://www.ncbi.nlm.nih.gov/gene/5290
Set type: interacting protein
Association: protein-protein associations by co-occurrence of proteins in complexes recovered using IP-MS
Measurement: protein complex by immuno-precipitation followed by mass spectrometry

Genes (8):
CCDC25, CLCF1, RAB3GAP1, RAD51, RAB37, FRMPD3, SERPINA12, PYCR3
